Organism: Homo sapiens
Source: TFLink, small- and large-scale evidence (part 2 of 2)

Targets, continued:
LOC441493, WDR43, TSR1, NDUFA6, HADHB, NDC80, COL10A1, ZNF354C, FBN1, DNAJC2, UBTD1, PCF11, EFHB, NELL2, PPP1R7, RBM48, BCKDHB, EPC2, MZT1, ARID3B, LIAT1, MRPL40, STK11, ZNF510, RPA3,
RPL7L1, ZNF706, TARS2, ANKHD1, ABCE1, SDHAF3, FDFT1, TAL1, TACR1, ZNF132, TYRP1, C9orf43, PIGA, ATP5PF, GATAD2A, BMPR1A, MRPS30, CTDSPL2, LSAMP, DMWD, DIAPH1, ARB2A, ALG1, NAE1, NUP43,
COMMD3, WDR7, CCT7, MRFAP1L1, SAMD4B, DENND2B, KNL1, MASP1, DTHD1, BCLAF1, CLPP, FBXO42, RPS19, HIVEP2, FOXRED1, AP4B1, TRMT10A, U2AF2, RALGAPA1, TOLLIP, SERBP1, TP53RK, ALAD, ZC3H10, DNAJC1,
RNGTT, FAM227B, DNAI1, KLHDC10, FAM204A, ATF3, SUMF2, DLST, ATG9A, C11orf71, TRIM46, LTV1, TTC32, TCP1, H2BC21, MAP2K7, AP3D1, ZBTB20, OSCAR, RBBP9, PEX2, INO80B-WBP1, PARP16, ZBED11, NAA38,
MIIP, PGM2L1, TIGD1, DNAJC16, GCC2, COA1, UCHL3, DEPTOR, TOP2B, SLC3A2, TRIM9, DNAJB1, KLHL3, NEUROG2, ZNF608, ABHD12, TSC22D1, THAP9, DDR1, CHEK1, BET1, REXO4, CRIPT, CALM1, TTLL5,
FRY, HDAC9, TBC1D10B, FASTKD3, RSBN1, NSMCE2, PLCB1, KLF13, C1GALT1, CEP104, MYCBP2, TNKS2, ZNF770, TBP, FLVCR1, BRAP, UBE2N, USP5, ATAD3A, MRPS21, GDPD1, ACBD4, RCC1L, SAE1, DIP2A,
COA4, ZNF292, CEP41, LRRC37A3, RPS6, PSMC5, UAP1, CDKN2D, PCNX1, ZNF721, EDEM3, GPRIN3, MRPS14, WDR13, RNASEH1, RAB18, ACP2, EIF1AD, SHMT2, GNE, BBX, USP15, PYCR2, DNAJA1, MFSD8,
ZNF416, ZNF146, VIRMA, COMMD6, PCDH9, SUMO1, NUP37, RPL14, CACNA2D3, AP3M1, EXOSC1, SLC4A1AP, FDX2, NACAD, DNAH6, PPP1R11, ANO4, DDX5, BRPF3, SLC24A1, PACS1, COMMD1, ZNF248, RPL22L1, PET100,
SNAPC3, INO80C, ZBTB41, NLGN2, SERP1, TOMM6, FAM151B, UNC5C, USP35, RRM2B, CEP126, CCT4, DHRS2, MAPK10, NUP153, ACTR1A, RPL35, EIPR1, DHDDS, HINT3, LRRC23, ACVR1C, ERCC8, VCP, VPS37B,
GIN1, ARRDC4, FKBP14, NUBPL, RNH1, SPRY2, ELOA, SPDL1, ARID5B, WDTC1, ZBTB35, CLCN6, ARPC5, CCDC81, KIF5B, BLTP1, CCDC127, MAP3K14, SPRYD4, OPA3, GDE1, PWP1, ESYT2, TP53BP1, GTF2A1,
TAF13, BCCIP, THUMPD3, DAPK1, NOB1, ZSCAN12, FBXW7, UBXN7, COX7A2L, KIF21A, SSU72, RANBP10, HCFC1R1, CCDC163, THNSL1, CSPP1, ZNF286A, ANKRD27, EEF1AKMT4-ECE2, ZFYVE28, SDC2, GNL3, TRMT112, SNX17, CTSL,
TNPO2, GTF2H3, CEP290, VMP1, CDC73, TAGLN3, VPS11, JTB, AP3S2, TMED4, TRIAP1, EIF4B, ACYP2, LRCH3, DDX27, PPFIA3, PPAT, PIGG, PSMB4, AKR1D1, BNC2, RPL10A, LMAN2, MLEC, NDUFAB1,
TSSC4, AIFM1, IQCH, ZSWIM8, ESCO1, USP39, TADA1, EIF3E, MRPS24, XRCC3, CHCHD4, GGCX, TLE4, NDUFS3, GNRH1, COX8A, TUB, SARS2, RFXAP, NUP214, C1orf50, MAF, ZNF20, RPL31, VPS35L,
HRH3, MTOR, PFKP, GPBP1L1, CORO7, CMC2, SPTBN4, SSBP2, ZNF285, SZRD1, TRAPPC12, CAPNS1, ZBTB10, NPHP1, PIK3R1, SLU7, LRIG2, NDUFA2, CCT6B, THADA, RIOK2, KIAA1586, THRAP3, ARID1A, METTL25B,
MORN1, PHTF2, NME5, GNL2, ZNF500, SLC25A36, DSTYK, COMMD9, ANKMY2, MAP1A, MAT2B, CALM3, FTSJ3, SYS1-DBNDD2, NAA50, SOCS5, MYL5, XRCC5, TMEM170B, DPP9, TRIQK, ORMDL1, TBL3, KCTD3, CEP97,
RBM3, SPRY1, CLOCK, GOLGA2, CCDC126, CDV3, ZNF91, HNRNPA3, PSD3, AKT2, ZNF117, CALM2, KHDRBS1, SLC44A1, ACIN1, UBE2L6, WDR44, NDUFV3, FLRT3, CDC37L1, TOMM22, KLHL23, RAB3A, ST7, DCXR,
SNRPD2, SHLD3, TBCB, FOSL2, PPP2R2B, B4GALT6, CEP120, ABHD17B, UBA52, ADAP2, ZBED8, PANX1, GNG2, TBCA, MZT2A, IMPA2, RANBP1, WASL, CFAP96, LRP2BP, JAK2, NOTCH3, THAP2, FNDC8, NELFA,
ESYT1, FGF12, GTF2F1, REXO2, ASB7, FYTTD1, EAF1, RAD54L, PPOX, RBM23, STXBP1, ZNF862, ATG12, PAWR, RPS15, KLHL27, CWF19L1, LMO1, DCUN1D5, RBM39, HIF1AN, RBM12B, CCDC51, OLA1, H3-3A,
C6orf52, ZNF514, NOXO1, RBM18, SPOCD1, ZFP1, SAMD8, PRR14L, SRI, IFRD1, ATF6B, BANF1, CFAP276, NARF, GPR39, PRPF31, MGRN1, MANF, WBP11, PTPRD, APH1A, MED17, IRF2BP1, RPAP2, DMAC2,
SORT1, SNRPN, SLC22A2, ATP10D, ATOX1, EYA3, KLHDC3, PISD, CBX5, FAM76A, ANKIB1, EXD2, CSTF3, GSDME, FAM227A, PRAF2, CCNK, STX4, NAA15, GSK3B, MRPL21, TIMM9, INPP5B, TET2, LIAS,
PTRHD1, SEPTIN10, ZNF843, SMC6, SCO1, BNIP3, SSR1, FBXL5, AZIN1, ZFYVE26, IFI6, SIKE1, ERGIC2, FEM1A, SLC11A2, PPIL3, COX18, MRPS23, ADPGK, RTN4IP1, KDSR, DAGLB, IRGQ, DGLUCY, HDIP1,
PRKAB1, ADPRM, TIGD6, ACBD3, MRPS15, TPK1, RBAK, DNALI1, NPC1, LRP6, TSACC, PC, TMEM86A, MSH2, BOLA1, SPAG8, QPCTL, MZT2B, RANBP2, OPRM1, PGAM1, SMAP2, ECH1, RO60, CDK2AP2,
KIAA1328, RCC1, TMX3, IREB2, UQCC4, CEP68, SLC51B, CCAR1, MTG2, C5orf15, APPL1, RPL10, MCM3AP, CNTROB, UBE2M, MT-ND1, TNS1, COA8, KTI12, ZNF76, USP31, ATG2A, GAPDH, CFAP206, NPHP4,
SYNRG, MYC, ZNF175, CPLANE1, CRISPLD1, RPS11, TRAPPC13, CCDC47, SATB2, RSBN1L, TMEM97, ZNF521, FANCC, TGIF1, ZNF674, SLC25A32, MYT1L, C6orf136, MORF4L2, METTL5, YJU2B, PES1, ELL, MTHFS, ITGB8,
EMC4, DAPK3, RAB5IF, ATXN10, ENSA, MVD, RGS12, RABL3, LRWD1, DDC, NFE2L2, TOX2, CREBZF, RBIS, TTYH1, NUDT3, ST18, ZSWIM6, BLZF1, EXD1, ICE1, ZKSCAN8, FAM162A, PCDH1, PPP3CB,
ZNF564, OVCA2, ALDH4A1, ZNF431, RHOT1, ADNP, P4HA1, IPO4, DCP1B, MMP16, ZMPSTE24, RDH10, NMRAL1, ELMOD2, VPS36, ZNF714, IDE, RAPGEF6, LSS, VAMP8, TMEM45A, BORCS7-ASMT, ANGPT1, ELOC, KBTBD6,
WDR4, MIA3, PAX6, RPL36, POT1, OSBPL2, CHD2, ZKSCAN2, XPC, POLA1, AP1G1, SCLT1, TIGD7, ELP6, DDX60L, GTPBP10, KLHL11, FYN, ZBTB12, CHN1, CHORDC1, LIG4, APOBEC3G, FASTKD1, ADAMTS6,
CCHCR1, ZFP2, ZNF565, TERF2IP, EIF4A3, XRCC2, HSPBP1, TENT5B, CERT1, CIPC, NBEAL1, ZNF449, WASHC5, TRMT44, FAM32A, SGO2, NFATC2IP, RGS5, RNF150, ENY2, WDR75, NKIRAS1, CKS2, ABCB10, ZZEF1,
PDE5A, DYRK2, SPOP, TTC23L, PCYT1B, MIB2, NARS1, ERI3, BLOC1S6, PRKAA1, CIAO3, MRPS16, ARL5B, CCDC34, MAP2K5, HNRNPD, PNN, MPLKIP, RAB5A, IGHV6-1, MFSD11, GBA1, DNAJC3, ZNF865, PIM1,
TMEM248, XPNPEP3, MMADHC, DYNC2H1, VPS13C, RAB23, ZGRF1, DUT, USP53, MFN1, VPS37A, RBM8A, UBXN6, TBX6, PCNX3, MNAT1, NAP1L4, ZNF444, EIF4E2, TMEM256, IL5, SRCAP, RLF, SNRNP70, BBS9,
CREB3, NUDCD2, RAD23B, WDR70, TBC1D4, IL36RN, ALDH1A2, LTAP1, RIF1, RPL15, CNOT12, CDK4, TMEM182, DNAI7, PAM16, POLL, IFTAP, UBXN4, ZBBX, SPNS1, TAB2, RBBP6, ODAD3, AJUBA, ADSS2,
ZNF211, GLIPR1L2, TLN1, CETN2, BABAM2, RPIA, ACP6, ADGRV1, PTCD2, TIA1, YWHAQ, CENPA, ANO3, STMP1, MRPL19, HEXIM2, COX7C, PRPF4, GRK5, CIAO2A, MAGOH, PAICS, NPLOC4, CHURC1, SEPTIN2,
DHX33, SUPV3L1, DDX41, NUTM1, VPS8, CDKN2B, MUL1, BNIP1, WDR81, KIF3A, SLC25A21, C19orf53, SRSF4, FOXA3, TMEM184C, COMMD3-BMI1, RSL1D1, UACA, GALK2, EPN2, ZNF791, RPS6KA3, C19orf47, ITGAV, KIN,
DYRK1B, ARL6, INIP, AP2S1, SPAST, PTPRZ1, PRMT7, GCLM, CALD1, SART1, CELSR3, AP2B1, ZC3H6, ZNF428, PPP2R3B, PTPN4, GAR1, ATP8B2, SPAG5, HNRNPM, ZMYM5, ZNF891, PHYHIPL, TOM1L2, PALM,
TRAPPC9, CLSTN3, ADM, GEMIN8, SENP5, HMGXB3, TJP1, WASF3, TBL1X, NSRP1, APEX2, CRYZ, SSBP1, MRPS5, TRARG1, SETDB1, VAPB, PIF1, TMEM186, FBXW2, NXN, TFB2M, MID1, LDHB, PPA2,
NOL9, BPNT1, PHF12, DCAF7, MCL1, ACOT7, SAXO4, PCSK5, CCNA2, GNPDA2, IFRD2, SIN3A, ZFAND6, HIRA, TUBD1, DFFB, SDCCAG8, G3BP2, KRI1, MT-ND4, PARL, HPS5, USP30, ZNF322, TACO1,
XAB2, ZC3H3, CCDC107, RAB30, MAP3K11, DLG2, CEP63, TASOR2, TNFAIP1, IKZF5, BTF3, PAIP2, UTP15, DENND6A, ZNF782, C19orf48P, APBB3, NUMB, ATOSA, TPRA1, ADAT2, FBXO34, FREM1, RETREG3, NBR1,
PIK3R3, RRP1B, SLC7A6OS, RPF2, SP1, ABRAXAS1, RAI14, CEP164, H2AC20, CRLS1, UBAP1, MORC3, MLPH, CBR4, ZNF566, NDUFS7, HEATR1, MCM6, COPS5, MST1, SOX7, RNF19A, NSUN6, GDF5, METTL9,
EIF3J, FANCL, DNAJB11, YTHDC1, KAT14, LCMT2, NFYC, ANKRD46, FASTKD5, C2orf92, POLG, MAZ, BMPR1B, RPA2, RND1, ATP1A1, CFAP298, PPM1D, DEPP1, ZCCHC9, EML6, ELAPOR1, MBOAT7, TMEM101, COQ8B,
MBD1, NR1H3, MAPK1, COX5B, KBTBD3, COQ4, AKAP6, ABT1, ABCF3, CEPT1, B3GALNT2, PGAP2, DLD, BPHL, METTL23, XPO5, ATP6V0D1, TOR1AIP1, ATF7IP, CBX1, SYP, TSPAN5, SOCS4, RPS20, OTUB1,
ZC3H14, SPATA4, ARL3, FNTB, PARD6A, TRIP4, NKAIN2, DDIT4, ATG4B, ZNF585A, PPP4R2, PTCH1, GATM, ANKRD54, ADGRA2, ABHD2, TRMT61B, IKZF2, HADHA, DEMA1, CIAO1, KRABD5, PPWD1, GAREM1, EPM2AIP1,
THAP8, CHD7, UGP2, COMMD2, GTPBP6, FCHO2, FUS, RRP9, ARHGEF37, ARID1B, ST8SIA4, SZT2, RFC5, HYCC1, ZNF230, VAMP1, ZNF518A, ZNF540, DECR1, NPAT, ZEB2, IQCE, DNAJC25, CCDC43, C6orf58,
CDC26, KPNA5, EDEM2, PABPN1, PRICKLE4, ZNF354A, EFCAB11, GON7, MTA2, ACADM, KBTBD8, TXNRD1, ZC3H18, EMC3, SIRT5, NEU1, TSNAX-DISC1, INTS13, WIPF2, IGF2BP3, NDUFAF4, SKAP2, M6PR, ZNF436, MLF1,
MAP3K5, NF2, FBXO31, DPP8, CNOT8, SERTAD3, C9orf72, ACTR1B, CFAP410, BBS2, HPGD, GPAM, DHRS7B, SFT2D1, STRADA, RSU1, MCCC1, PIGF, ATXN2L, NFKB1, WDR36, ATF7-NPFF, LYSMD3, PLCXD2, ZNF607,
MIS18A, PIP4P1, TRIM23, NKX3-2, VCPIP1, SRD5A3, TMEM11, SLC35A4, TSPAN12, TTC9C, CDIP1, DUSP6, MMUT, DTWD1, TMEM198, CTDNEP1, CFAP144, GRB2, IL12A, SH3RF2, ISLR2, PRDM8, SMC1A, THYN1, FADS1,
STX18, RNF138, VMA22, ALG3, RAPGEF5, BRCA1, ZNF12, C14orf119, RERGL, UQCRB, DUSP11, ZCCHC17, COQ10B, CTNS, BANP, SLC39A10, CFAP97, RBM15B, GNG3, AAMDC, GDF9, TMEM41B, GPSM3, LEF1, SREBF2,
WDR12, GTF2E1, MRTO4, PIKFYVE, SND1, CNDP2, BZW2, PI4KB, TMEM242, SEPTIN7, ZBTB4, NQO2, TSC22D4, SYMPK, MVB12A, POLN, PI4K2A, ING4, DBT, KBTBD7, ATP5PO, CAST, GPX7, RPS19BP1, SEC23IP,
SKIC3, ANAPC10, TIMM22, PMAIP1, BFAR, EIF2B5, DENND4A, ACTMAP, KRTCAP2, TFAM, CCT8, CFAP251, TYW1B, SRSF10, NOP10, DUSP12, TTF2, ANO6, ZNF490, RNF13, ACD, ZNF627, NAGK, IMMT, ZNF484,
TMEM127, ISG20, RAD51D, TMEM106B, PGBD4, NDUFB2, AHDC1, STOML2, UGGT1, USP48, KMT2B, ADGRG1, MRPL13, USF1, UPF2, FUNDC1, RPS6KA5, IVNS1ABP, TRAM1, ERV3-1, PDCD2, CSNK1A1, B9D1, SIRT3, EEF1AKMT4,
PNPLA8, YME1L1, RNMT, INTS10, NUP93, KIF18A, ARPC1A, SFI1, UTP25, EPHA3, GSTZ1, OGFOD1, PRRC2C, SFR1, ZC3H15, PPIB, PDE4A, FAM229B, NR3C2, FAM181A, ARL2BP, CIC, ANKRD1, NUP107, CAMKMT,
AMN1, MRPL50, TCTN1, LDLR, CKAP2L, DCUN1D1, WDR62, WNK1, WDR35, DDX19A, N4BP2L2, ATP5F1D, R3HDM1, MBD5, METTL13, TRIM52, LTN1, MYLK, ZNF644, PTPA, TCEA1, FSTL5, CMTR2, UBAP2, ZW10,
RND3, PDRG1, CRTC3, AMACR, DCTN4, STMN2, NBAS, GPR19, TIMM17A, UCHL5, RIMOC1, CCNB1, ABHD18, WDR31, AK2, FTSJ1, POLA2, KANSL1, PNMA8A, E2F3, NKAP, IDH1, ETFDH, TBCCD1, HECTD1,
EPB41L4A, YLPM1, TEX10, LRRC4B, RPL3, ZNF426, RABGAP1L, RAB3C, NME7, SRGAP3, ARRB1, SUPT7L, TMEM169, ZC3H4, CNNM2, GPR137C, TMED5, IDH3G, TULP4, TTC1, PAFAH2, MCM3, CPSF3, TAFA2, GADD45A,
ACTR2, UBAC2, THOC5, NUP42, BNIP3L, PRRT2, ZBTB26, PUM1, MITD1, LCORL, RBBP5, SUPT5H, SRSF2, RUNX1T1, INTS2, BSCL2, GPR137, TOMM7, C11orf65, GLUD1, MRPL20, TUBB4B, NDUFAF1, SF3B2, AKAP11,
CEP112, JAM3, WIPI2, RTCA, DCP1A, FEZ1, ZNF451, RECQL, RPP30, SMIM13, MOB4, PIN4, CSNK1G3, FBXW9, BBS1, ZMYM4, FBF1, POC5, CEP57L1, EPHB4, AP3M2, GET1, MRPL47, SLC4A2, ABCF2,
SINHCAF, ALB, PRDX5, SAYSD1, POP4, CTNNBIP1, NFATC4, TSLIG3B, TAF5, POFUT2, IFT57, PNMA8C, NRBF2, PARP8, ALKBH3, RFX4, CYC1, ZNF527, LRRC37B, NCAM1, MRRF, CAPN14, PEX26, MAP1B, STAT2,
TIPIN, ZNF875, G3BP1, ACBD5, TENT5A, TAOK2, EIF2S2, C18orf54, TMEM208, SYNPO2, ATP5MJ, DFFA, INVS, CWC25, HAUS6, MYBL1, USP37, SAP30, CLCN5, OPTN, PHLDB2, SNRNP25, PTPRG, STXBP4, ZNF84,
PACC1, ENTPD5, RAPGEF4, IFT80, ZFYVE1, DLX1, AP5S1, SNRPB2, PTCD1, GFM2, PAAF1, SF3B3, ZNF207, ENTPD7, RNF7, PITRM1, CALCOCO1, PODNL1, CNOT9, PSTK, STRADB, SCD, POLR3H, NCEH1, ELP1,
TMX4, KIFC1, KIF20B, TMEM115, SPECC1, ZBED5, RASSF1, ZNRF2, PIGK, PSMA2, SLC33A1, POLR2E, HIGD2A, NEDD9, HSPA14, DESI1, ZNF397, SLC25A25, H2BC9, TFDP2, PITPNB, FSD1L, SAMHD1, C12orf76, PELP1,
C7orf25, LRRIQ3, FUBP1, RAD9A, RECQL5, NICOL1, NAT10, CIMIP6, PIGN, EXOSC8, AASS, ZNHIT6, PPAN, NCAPG, PCGF6, EIF4ENIF1, AP3B1, YWHAG, TMA16, POMK, CCNH, PJA2, EMC9, CLEC16A, ATAD3B,
MNT, PAGR1, VPS26C, ZMYM1, SCML1, PLEKHG1, WDFY2, ANAPC2, YAE1, ZNF143, PSMD1, APPL2, TOX4, PCM1, INTS6, KAT6B, ZFHX4, DHTKD1, PAXBP1, HNRNPUL2, CLHC1, PPP3CA, HDGF, AKAP13, CNPY4,
CLTC, TMEM218, GCDH, CERKL, IFT56, ENPEP, FAM240A, SNX1, CHRNA2, JAG2, TUBG2, NR2E3, SAFB2, HEATR5A, ZSCAN25, OTULIN, ZNF215, CENPO, LRRC4C, MEX3C, EPM2A, CCT6A, BRD8, ZNF497, EOLA2,
CAB39L, ZNHIT3, KDM1B, RGMB, AGPAT5, RPL13A, GABPA, KLHL42, PSMG1, RALY, NME2, SETD3, ODR4, INPP4B, FABP3, INTS5, NDST3, GGPS1, B3GALT5, TMEM178A, WDR11, RPS8, DLG4, CCNG1, OSGEPL1,
SATB1, ZFP30, KARS1, ZNF575, PDE4D, HELQ, CYB5D2, PTGR2, GTF2I, ZNF827, NDUFA10, BNIP2, PPP1R37, TMEM245, AHI1, EVC, ALG10, C6orf62, ZBTB18, AEBP2, MT-ND6, POMT1, SPATA13, TRMO, TRAPPC3,
SCHIP1, GSK3A, ARG2, PUM2, POLR2H, MAGOHB, NCOA4, TCERG1, PIBF1, FAM185A, TACC2, TEFM, TVP23B, BIRC5, TM2D2, ELMOD1, BAHCC1, CENPN, SNCA, UBR2, RMND1, HIBCH, APOBEC3D, COQ6, MDH1,
LRTOMT, SUSD2, MAD2L1BP, CLPX, SEMA3A, TRIM33, AP5M1, KBTBD4, C22orf23, ZNF343, SEPTIN4, MSMO1, H2AC21, AQR, KCNAB2, EMSY, TMA7, ADAMTS3, PTMA, KLRG1, FAM133B, ZNF25, MDM2, SLC5A6, FTO,
DNAJC28, DDX39B, CA2, SMG9, ZMIZ2, GLRA3, USP9X, PBX1, SRSF1, CATSPERD, SNRPA1, SNTB2, SMYD2, CENPL, ZCCHC8, ZFYVE19, CCDC18, ZHX1-C8orf76, NTRK3, OXT, FDXR, CEP85L, KIF20A, DAAM1, ARPP21,
MARCHF7, GFOD2, TBC1D5, ZNF112, EMG1, COG6, NLRP1, CD84, ZCCHC24, ANGEL2, PSMG4, RPSA, NDUFV1, LIN7C, PAIP2B, DPY19L2, RPL24, NCBP2AS2, GRM5, ARMC8, CEP89, SNRNP40, ABITRAM, SERINC3, ACADSB,
ZNF8, STX17, H4C1, ATP5MC1, C18orf21, FAM161B, NABP2, KCTD5, AHSA1, CLUL1, ARPC3, AK7, ATP5ME, INTS14, KDM5C, DCAF12, TMBIM6, ACSL3, OCEL1, CDC14A, KCTD21, RANBP3, PIERCE2, MRPS12, INKA2,
HAVCR2, NUDCD1, SYDE2, EPHA5, HNRNPC, TTI2, UBB, AMZ2, UBA5, SRSF7, RNF187, ZNF709, MCM7, UVSSA, TIMM21, CNOT7, NDUFB5, PDE4B, ISG15, SDHB, ERI1, KMT5C, ADGRF3, OAZ2, RAB1A,
MEA1, LZTFL1, TMOD3, AZI2, PHLPP1, ZNF701, SLC7A11, TXNL1, HIPK1, MORN5, EPB41L1, PCCB, UROS, PCMT1, PLCB4, ITK, MYPOP, KLHL28, CEP170, NECAP2, SHLD2, RBMXL1, ID4, ARID2, PPP2CA,
CCNG2, SLC25A18, DDX11, PALB2, HEMK2, EID1, MRPL32, MTNAP1, NFASC, CYTH2, IGHMBP2, ARMC5, JMJD6, PSMB1, HNRNPH1, SPSB3, SCOC, SECISBP2, DNAI4, IGFLR1, SLC25A53, DPAGT1, ASXL3, CEP250, MRPL17,
GSE1, SF3B5, RRS1, OGA, DCTN1, PIK3IP1, PPA1, FHIP1B, SLC30A5, TRMT1L, TUBA1A, STIP1, NPM1, CEP128, SWT1, ZNF23, RHOJ, ZBTB37, HMMR, BUB3, HSDL2, PIN1, TRNAU1AP, ST13, ING1,
ZNF432, CFDP1, PDZRN4, HINT1, NFIB, CDH10, UQCC6, CTH, NCOA5, CNIH2, PELI1, TTC31, DCC, UTP23, SH3GL1, ARSK, ANAPC13, METTL4, ZFP90, AIDA, TRIM36, FBXO22, SLC39A6, VPS51, MAT2A,
FAAP24, TCF4, ZNF225, POLR2I, TWNK, OTUD3, MPDZ, AKTIP, B4GALT5, NUCKS1, METAP1, TEF, NEK10, ADAM29, DLGAP1, SMC4, PBRM1, NUBP1, ARPC2, PABPC5, ZNF75A, FBXO11, RPL27A, SSB, PTPRK,
ZFPL1, RHEBL1, HNRNPAB, BHLHE41, TUT1, LMBRD2, GULP1, GOLGB1, NUDT21, PHIP, CNBD2, PEX3, CLTA, AP2M1, TPCN2, H2AC11, MRPL11, ATR, OSCP1, LGR4, TXLNB, ZBTB40, PVALEF, PPME1, AARSD1,
AKAP8, TSLIG3A, MKNK1, SCAND1, ZNF232, WDR33, PIAS4, EIF2S1, DCLRE1B, NDUFA12, BOD1, ZNF609, JMJD1C, ZNF81, RPL38, PRICKLE2, UBA1, SAFB, RPS10, MPHOSPH10, DRC3, WNK3, IP6K2, ATP5F1C, FAN1,
ABR, DEDD2, DOCK4, SEC22B, PLEKHA8, TSNAXIP1, MAPK7, ZFC3H1, COX14, NAA16, TMED7, CD226, WBP1, CASP3, MRPL36, EP300, CCDC171, ZNF219, RGS2, SNX5, NUTF2, ARHGEF1, UBOX5, PRP4K, PIP4P2,
KLHL7, TBCEL, MORF4L1, RPS6KB1, ZNF354B, PLS1, FZD1, ABCC10, ELF2, NRXN1, METTL3, RNF20, CHCHD1, KCNJ12, MEF2B, DGUOK, RPS27A, OGT, TAOK1, SYNGR4, MYO10, POLR2D, NFKBIL1, USP44, ARRDC3,
XRRA1, EIF4H, KCNT2, GID4, MED18, ASDURF, PPP2R1B, HNRNPLL, HMGCS1, DHX34, ATRN, PIM2, MUC6, IFT27, TMEM39B, PPP2R3C, MAN2A1, DAD1, PI4KA, RBFOX2, DIS3, LATS1, PHF20, SLF1, PHB2,
PROSER1, DCTN5, TCAIM, SRRM5, DNAJC11, C15orf61, RFXANK, TSTD2, NME9, FAF1, HSPH1, ZNF460, ARHGEF40, FXR2, AOPEP, SLTM, ZNF554, PSMC2, SLC15A4, PTK2, OPA1, CRYZL1, TRAPPC11, TBC1D32, BRD2,
GPATCH11, TMEM160, TBC1D17, METTL21A, NLK, HBP1, TSNAX, RPGRIP1L, PYGL, LUC7L2, GPRC5B, CDKL5, MVK, HSD11B1L, CSRNP3, LETMD1, ISOC2, H3C1, STAT3, RHPN2, THAP5, NME6, CORO1C, TSKU, KYAT3,
PCMTD1, MIMS1, MEIS1, MTIF2, CPNE1, STMN4, POLRMT, ZNF615, DKKL1, STARD7, ATOSB, PPIP5K2, RAD51B, SOWAHC, BAP1, UQCC2, NOSIP, RUSC2, GTPBP1, RFX3, CDC25A, TRIM37, EXOC6B, MEX3A, EIF1B,
TRIM2, LYRM4, TRAF4, EIF2B4, CNOT3, MGAT1, GSTCD, SUN1, MTBP, VARS2, DICER1, ZNRD2, SLC35B1, TEAD4, ARID4B, PLEKHJ1, KATNBL1, KLF5, VTA1, ILF2, POLR2F, ZMYND11, PRKRIP1, SLC31A1, EDN1,
AAMP, DTWD2, TRIM69, RAD52, ZNF592, SMIM14, NOP58, FBRS, SS18, NUMA1, ZNF638, ZNF287, KIFBP, PSMD8, TSPAN10, CFAP20, PLK2, KLC1, TMEM234, DCAF6, USP36, WBP4, RNF123, YTHDF2, RPL5,
WBP2, PCNX2, NAA40, CCAR2, SLC30A6, CREBL2, SDR39U1, KIF1B, CAAP1, LRRC1, NOVA1, NR4A3, TIGD4, CHAF1A, PDCD2L, AFG1L, ITPR1, DET1, ESF1, TMEM135, MAPDA, ATP6V1H, SLC12A8, ATF1, DYNC2I1,
HARS1, DONSON, NKX2-1, FGD4, ZNF3, IFT122, SRA1, CAPN3, EFCAB10, NLRC5, NDEL1, ZNF524, NRSN2, NIF3L1, COX15, DHRS13, SRPK1, VPS28, NOX4, MRPL55, SH3D19, GEMIN2, ZNF691

Transcription factor: POU3F2 (POU class 3 homeobox 2)
